Organism: Macaca mulatta
Source: Gene Ontology annotations
Aspect: biological process
Evidence codes: IBA biological aspect of ancestor; IEA electronic annotation

Genes annotated directly (1):
- IL27 (interleukin 27): involved in, IBA; IEA

Further genes annotated to more specific terms (3):
SOCS5, ASCL2, ANXA1

GO term: regulation of T-helper 1 cell differentiation
Any process that modulates the frequency, rate or extent of T-helper 1 cell differentiation.
Identifier: GO:0045625
Parent terms: is a regulation of immune effector process; is a regulation of T-helper 1 type immune response; is a regulation of T-helper cell differentiation
Regulates: regulates T-helper 1 cell differentiation
Child terms with annotated genes: negative regulation of T-helper 1 cell differentiation (1); positive regulation of T-helper 1 cell differentiation (2)
